Phenotype: chemical compound accumulation: increased (isoprene)
Species: Saccharomyces cerevisiae S288C
Database: Saccharomyces Genome Database phenotype annotations
Parent terms: is a chemical compound accumulation: increased

Genes whose perturbation gives this phenotype (1):
- ERG20 (bifunctional (2E,6E)-farnesyl diphosphate synthase/dimethylallyltranstransferase): reduction of function, classical genetics, Increased total intracellular isoprenoid phosphate concentration at exponential phase PMID:28854674
